Organism: Homo sapiens
Source: DisGeNET, all sources
Class: Finding

Score 0.1 to 0.3 (10):
- GATA6 (GATA binding protein 6)
- GCK (glucokinase)
- INS (insulin)
- PDX1 (pancreatic and duodenal homeobox 1)
- KCNJ11 (potassium inwardly rectifying channel subfamily J member 11)
- PLAGL1 (PLAG1 like zinc finger 1)
- STAT3 (signal transducer and activator of transcription 3)
- ABCC8 (ATP binding cassette subfamily C member 8)
- HYMAI (hydatidiform mole associated and imprinted)
- PTF1A (pancreas associated transcription factor 1a)

Disease: Neonatal insulin-dependent diabetes mellitus
UMLS: C3278636
